Organism: Homo sapiens
Source: Gene Ontology annotations
Aspect: biological process
Evidence codes: IBA biological aspect of ancestor; IDA direct assay; IEA electronic annotation; IMP mutant phenotype; ISS sequence or structural similarity; NAS non-traceable author statement; TAS traceable author statement

Genes annotated directly (43):
- ACSM2A (acyl-CoA synthetase medium chain family member 2A): involved in, NAS PMID:16521160
- ADGRF5 (adhesion G protein-coupled receptor F5): involved in, IBA
- ADIPOQ (adiponectin, C1Q and collagen domain containing): involved in, ISS; ISS PMID:12368907
- ADRA2A (adrenoceptor alpha 2A): involved in, IMP PMID:10952463; IEA
- APPL2 (adaptor protein, phosphotyrosine interacting with PH domain and leucine zipper 2): involved in, IMP PMID:24879834
- ASPSCR1 (ASPSCR1 tether for SLC2A4, UBX domain containing): involved in, IBA
- BACE2 (beta-secretase 2): involved in, IMP PMID:21907142
- CYP11B1 (cytochrome P450 family 11 subfamily B member 1): involved in, TAS PMID:16114325
- FBN1 (fibrillin 1): involved in, IDA PMID:27087445; IBA
- FBN2 (fibrillin 2): involved in, ISS; IBA
- FBN3 (fibrillin 3): involved in, IBA
- G6PC1 (glucose-6-phosphatase catalytic subunit 1): involved in, IMP PMID:8211187
- G6PC2 (glucose-6-phosphatase catalytic subunit 2): involved in, IMP PMID:20668700
- GCG (glucagon): involved in, IDA PMID:2885994; ISS; IEA
- GCK (glucokinase): involved in, IMP PMID:20668700; IMP PMID:8132752
- GPR142 (G protein-coupled receptor 142): involved in, IDA PMID:27322810; ISS
- HECTD4 (HECT domain E3 ubiquitin protein ligase 4): involved in, IMP PMID:23575436; IBA
- HNF1A (HNF1 homeobox A): involved in, IMP PMID:11269503; IMP PMID:15277395; IEA
- IL6 (interleukin 6): involved in, IDA PMID:22037645
- INS (insulin): involved in, NAS PMID:37001136; IDA PMID:381941; IMP PMID:381941; IBA
- INSR (insulin receptor): involved in, NAS PMID:37001136; IMP PMID:7693131; IBA
- IRS1 (insulin receptor substrate 1): involved in, TAS PMID:16814735
- KLF7 (KLF transcription factor 7): involved in, IMP PMID:16339272
- MCU (mitochondrial calcium uniporter): involved in, IMP PMID:22829870
- MLX (MAX dimerization protein MLX): involved in, NAS PMID:11073985; NAS PMID:17148476
- MLXIP (MLX interacting protein): involved in, NAS PMID:11073985
- MLXIPL (MLX interacting protein like): involved in, NAS PMID:17148476; IEA; ISS PMID:11230181
- MTNR1B (melatonin receptor 1B): involved in, IMP PMID:20668700
- NEUROD1 (neuronal differentiation 1): involved in, IEA; ISS PMID:9308961
- OAS1 (2'-5'-oligoadenylate synthetase 1): involved in, IMP PMID:23575436
- PAX6 (paired box 6): involved in, IMP PMID:11756345
- PIK3CG (phosphatidylinositol-4,5-bisphosphate 3-kinase catalytic subunit gamma): involved in, IDA PMID:8396927
- PPARG (peroxisome proliferator activated receptor gamma): involved in, IMP PMID:10622252
- PYGL (glycogen phosphorylase L): involved in, IMP PMID:17705025
- RBP4 (retinol binding protein 4): involved in, IDA PMID:17003346
- RFX6 (regulatory factor X6): involved in, IMP PMID:20148032; IBA; IEA
- SLC2A4 (solute carrier family 2 member 4): acts upstream of or within, IDA PMID:14562105 | involved in, IDA PMID:17003346
- SLC37A4 (solute carrier family 37 member 4): involved in, IDA PMID:11140953
- SLC8B1 (solute carrier family 8 member B1): involved in, IDA PMID:23056385
- STK11 (serine/threonine kinase 11): involved in, IEA; ISS
- TCF7L2 (transcription factor 7 like 2): involved in, IDA PMID:15525634
- USF1 (upstream transcription factor 1): involved in, TAS PMID:15054483
- WFS1 (wolframin ER transmembrane glycoprotein): involved in, IMP PMID:9817917

Genes annotated directly: involved in, ISS; IEA (24):
- ADIPOR1 (adiponectin receptor 1)
- ADIPOR2 (adiponectin receptor 2)
- ADISSP (adipose secreted signaling protein)
- ALOX5 (arachidonate 5-lipoxygenase)
- CEBPA (CCAAT enhancer binding protein alpha)
- CMKLR2 (chemerin chemokine-like receptor 2)
- CRTC2 (CREB regulated transcription coactivator 2)
- CRY1 (cryptochrome circadian regulator 1)
- CRY2 (cryptochrome circadian regulator 2)
- FFAR2 (free fatty acid receptor 2)
- GCGR (glucagon receptor)
- HCRTR2 (hypocretin receptor 2)
- HNF4A (hepatocyte nuclear factor 4 alpha)
- KCNB1 (potassium voltage-gated channel subfamily B member 1)
- LEPR (leptin receptor)
- MUSTN1 (musculoskeletal, embryonic nuclear protein 1)
- NGFR (nerve growth factor receptor)
- PARK7 (Parkinsonism associated deglycase)
- PDK2 (pyruvate dehydrogenase kinase 2)
- PDK4 (pyruvate dehydrogenase kinase 4)
- PRKAA1 (protein kinase AMP-activated catalytic subunit alpha 1)
- PRKAA2 (protein kinase AMP-activated catalytic subunit alpha 2)
- SOX4 (SRY-box transcription factor 4)
- TSC22D4 (TSC22 domain family member 4)

Genes annotated directly: involved in, IEA (10):
CCN4, DUSP29, GUCA2B, NR1H4, RPH3AL, RRAGA, SESN3, SIRT6, SLC16A1, TRPV4

Genes annotated directly: involved in, ISS (17):
- STAT3 (signal transducer and activator of transcription 3)
- CYB5R4 (cytochrome b5 reductase 4)
- PTPN2 (protein tyrosine phosphatase non-receptor type 2)
- MBD5 (methyl-CpG binding domain protein 5)
- SELENOT (selenoprotein T)
- OBP2A (odorant binding protein 2A)
- BGLAP (bone gamma-carboxyglutamate protein)
- BAD (BCL2 associated agonist of cell death)
- INPP5K (inositol polyphosphate-5-phosphatase K)
- OR4C12 (olfactory receptor family 4 subfamily C member 12)
- FGFR4 (fibroblast growth factor receptor 4)
- CAV3 (caveolin 3)
- MIR33A (microRNA 33a)
- PCK1 (phosphoenolpyruvate carboxykinase 1)
- GNAQ (G protein subunit alpha q)
- ADCY8 (adenylate cyclase 8)
- RPS6 (ribosomal protein S6)

Shown not to apply (1):
- SLC30A8 (solute carrier family 30 member 8): involved in, ISS

Complexes and other annotated entities (4):
- INS-INSR receptor-ligand complex: involved in, NAS PMID:37001136
- MLXIP-MLX transcription factor complex: involved in, NAS PMID:11073985
- MLXIPL (MLX interacting protein like): involved in, NAS PMID:17148476; IEA; ISS PMID:11230181
- Insulin complex: involved in, IDA PMID:381941

Further genes annotated to more specific terms (99):
ABCC8, AGER, ARRB1, ATF2, CARTPT, CASR, CGA, CLTRN, CMA1, COL1A1, CPT1A, CYBA, CYP7A1, ENDOG, ERN1, FIS1, FOXA3, FOXK1, FOXK2, FOXO1, FOXO3, FSHB, FSHR, GAS6, GATA4,
GCKR, GCLC, GCLM, GHRHR, GLCCI1, GNAS, GPER1, GPX1, HIF1A, HK1, HK2, HK3, HKDC1, IGF1R, IRS2, KAT5, LIN28A, LRRC8A, LRRC8D, MIR103A1, MIR146A, MIR15A, MIR16-1, MIR320A, MIR320B1,
MIR320B2, MIR320C1, MIR320C2, MIR320D1, MIR320D2, MIR320E, MIR337, MIRLET7G, MRGPRE, NCF1, NKX6-1, NPPA, NPTX1, NR1D1, NUCKS1, OGT, OPRK1, OR5V1, PAX2, PCK2, PDX1, PIK3R1, PIK3R2, PPARGC1A, PRKACA,
PTPRN, PTPRN2, RAB11B, RAB11FIP2, RAB11FIP5, RACK1, RPTOR, SERPINF1, SIRT1, SLC12A7, SLC29A1, SLC39A14, SMAD3, SMAD4, SRF, TGFB1, TRA2B, TREM2, UCP2, UNC13B, USF2, XBP1, ZBTB20, ZNF236

GO term: glucose homeostasis
Any process involved in the maintenance of an internal steady state of glucose within an organism or cell.
Identifier: GO:0042593
Parent terms: is a carbohydrate homeostasis
Child terms with annotated genes: intracellular glucose homeostasis (113)
